Maribacter sp. HTCC2170: curated Gene Ontology annotations
Source: UniProt-GOA
Evidence codes: IDA direct assay

magnesium ion binding (molecular function, GO:0000287)
- FB2170_14398 (L-Ala-D/L-amino acid epimerase): enables, IDA PMID:22392983

racemase and epimerase activity (molecular function, GO:0016854)
- FB2170_14398: enables, IDA PMID:22392983

peptide metabolic process (biological process, GO:0006518)
- FB2170_14398: involved in, IDA PMID:22392983
